Organism: Homo sapiens
Source: Harmonizome dataset GO Biological Process Annotations 2023
Set type: biological process
Association: gene-biological process associations from curated gene annotations
Measurement: association by literature curation

Genes (13):
MIA3 SLC8B1 WASL ADTRP GCSAM AKT1 JAM2 CCR6 MSN SPN STK10 SPNS2 GPR15LG

Gene set: regulation of lymphocyte migration
Any process that modulates the frequency, rate or extent of lymphocyte migration. (Gene Ontology, GO_2000401)
Link: http://amigo.geneontology.org/amigo/term/GO_2000401
